RNA polymerase II transcription regulatory region sequence-specific DNA binding
Sus scrofa, Gene Ontology annotations

Binding to a specific sequence of DNA that is part of a regulatory region that controls the transcription of a gene or cistron by RNA polymerase II.

Identifier: GO:0000977
Parent terms: is a transcription cis-regulatory region binding
Child terms with annotated genes: RNA polymerase II cis-regulatory region sequence-specific DNA binding (935); RNA polymerase II core promoter sequence-specific DNA binding (10); RNA polymerase II intronic transcription regulatory region sequence-specific DNA binding (9)
Aspect: molecular function
Further genes annotated only to more specific terms: 799
Evidence codes: IBA biological aspect of ancestor; IEA electronic annotation; ISS sequence or structural similarity

Genes annotated directly (5):
- PBX1 (PBX homeobox 1): contributes to, IEA | enables, IEA
- TFDP2 (transcription factor Dp-2): contributes to, IBA
- TFDP1 (transcription factor Dp-1): contributes to, IBA; IEA
- MEF2A (myocyte enhancer factor 2A): enables, IEA; ISS
- MEF2C (myocyte enhancer factor 2C): enables, IEA; ISS

Genes annotated directly: enables, IEA (131):
- GLIS3 (GLIS family zinc finger 3)
- HOXB1 (homeobox B1)
- CRX (cone-rod homeobox)
- NKX2-1 (NK2 homeobox 1)
- KLF15 (KLF transcription factor 15)
- IRF8 (interferon regulatory factor 8)
- ATF6 (activating transcription factor 6)
- SMARCA4 (SWI/SNF related, matrix associated, actin dependent regulator of chromatin, subfamily a, member 4)
- SREBF1 (sterol regulatory element binding transcription factor 1)
- SMAD4 (SMAD family member 4)
- DMRT2 (doublesex and mab-3 related transcription factor 2)
- NEUROD2 (neuronal differentiation 2)
- ETS2 (ETS proto-oncogene 2, transcription factor)
- THAP11 (THAP domain containing 11)
- PRDM1 (PR/SET domain 1)
- NR5A1 (nuclear receptor subfamily 5 group A member 1)
- ZBED4 (zinc finger BED-type containing 4)
- MEF2B (myocyte enhancer factor 2B)
- CREB1 (cAMP responsive element binding protein 1)
- PKNOX2 (PBX/knotted 1 homeobox 2)
- HOXD10 (homeobox D10)
- GLIS1 (GLIS family zinc finger 1)
- GATA3 (GATA binding protein 3)
- VEZF1 (vascular endothelial zinc finger 1)
- PBX2 (PBX homeobox 2)
- ADNP (activity dependent neuroprotector homeobox)
- FOXC2 (forkhead box C2)
- DACH1 (dachshund family transcription factor 1)
- TBX22 (T-box transcription factor 22)
- DLX1 (distal-less homeobox 1)
- FOXF2 (forkhead box F2)
- EPAS1 (endothelial PAS domain protein 1)
- ETV5 (ETS variant transcription factor 5)
- FOSL1 (FOS like 1, AP-1 transcription factor subunit)
- HSF2 (heat shock transcription factor 2)
- GLIS2 (GLIS family zinc finger 2)
- FOXK1 (forkhead box K1)
- KAT2B (lysine acetyltransferase 2B)
- RXRB (retinoid X receptor beta)
- A0A8W4FHE4
- SNAI3 (snail family transcriptional repressor 3)
- HOXD4 (homeobox D4)
- HES7 (hes family bHLH transcription factor 7)
- MYOD1 (myogenic differentiation 1)
- NFKB1 (nuclear factor kappa B subunit 1)
- BHLHA15 (basic helix-loop-helix family member a15)
- ZIC3 (Zic family member 3)
- ATF3 (activating transcription factor 3)
- EHMT2 (euchromatic histone lysine methyltransferase 2)
- NKX2-4 (NK2 homeobox 4)
- GATA1 (GATA binding protein 1)
- HINFP (histone H4 transcription factor)
- ZNF175 (zinc finger protein 175)
- DBP (D-box binding PAR bZIP transcription factor)
- POU4F2 (POU class 4 homeobox 2)
- ETV7 (ETS variant transcription factor 7)
- RXRA (retinoid X receptor alpha)
- SATB2 (SATB homeobox 2)
- RUNX3 (RUNX family transcription factor 3)
- PLAGL1 (PLAG1 like zinc finger 1)
- GLI2 (GLI family zinc finger 2)
- LEF1 (lymphoid enhancer binding factor 1)
- HOXD3 (homeobox D3)
- JUNB (JunB proto-oncogene, AP-1 transcription factor subunit)
- ZIC5 (Zic family member 5)
- ONECUT3 (one cut homeobox 3)
- SP5 (Sp5 transcription factor)
- NR4A2 (nuclear receptor subfamily 4 group A member 2)
- OTP (orthopedia homeobox)
- ATF2 (activating transcription factor 2)
- ETV6 (ETS variant transcription factor 6)
- DMRT1 (doublesex and mab-3 related transcription factor 1)
- SP1 (Sp1 transcription factor)
- NR1I3 (nuclear receptor subfamily 1 group I member 3)
- IKZF5 (IKAROS family zinc finger 5)
- NHLH2 (nescient helix-loop-helix 2)
- GLI1 (GLI family zinc finger 1)
- EBF4 (EBF family member 4)
- RARA (retinoic acid receptor alpha)
- VSX2 (visual system homeobox 2)
- HES6 (hes family bHLH transcription factor 6)
- FOXD3 (forkhead box D3)
- SMAD5 (SMAD family member 5)
- ESRRG (estrogen related receptor gamma)
- GATA4 (GATA binding protein 4)
- TBX20 (T-box transcription factor 20)
- RELA (RELA proto-oncogene, NF-kB subunit)
- IKZF3 (IKAROS family zinc finger 3)
- SNAI1 (snail family transcriptional repressor 1)
- ZIC2 (Zic family member 2)
- ZIC1 (Zic family member 1)
- NR1D1 (nuclear receptor subfamily 1 group D member 1)
- DLX2 (distal-less homeobox 2)
- MLXIP (MLX interacting protein)
- RBPJL (recombination signal binding protein for immunoglobulin kappa J region like)
- DEAF1 (DEAF1 transcription factor)
- HOXC10 (homeobox C10)
- NFIL3 (nuclear factor, interleukin 3 regulated)
- TFCP2L1 (transcription factor CP2 like 1)
- MTF2 (metal response element binding transcription factor 2)
- STAT6 (signal transducer and activator of transcription 6)
- SATB1 (SATB homeobox 1)
- HESX1 (HESX homeobox 1)
- PAX9 (paired box 9)
- SCRT1 (scratch family transcriptional repressor 1)
- E2F7 (E2F transcription factor 7)
- NHLH1 (nescient helix-loop-helix 1)
- SNAI2 (snail family transcriptional repressor 2)
- MACROH2A2 (macroH2A.2 histone)
- MYOG (myogenin)
- ETV3 (ETS variant transcription factor 3)
- EGR1 (early growth response 1)
- ZIC4 (Zic family member 4)
- POU3F4 (POU class 3 homeobox 4)
- HOXD9 (homeobox D9)
- ZBTB5 (zinc finger and BTB domain containing 5)
- TBX5 (T-box transcription factor 5)
- MEF2D (myocyte enhancer factor 2D)
- RFX5 (regulatory factor X5)
- GLI3 (GLI family zinc finger 3)
- RFX6 (regulatory factor X6)
- NR1I2 (nuclear receptor subfamily 1 group I member 2)
- FOSL2 (FOS like 2, AP-1 transcription factor subunit)
- IRF1 (interferon regulatory factor 1)
- PRDM2 (PR/SET domain 2)
- MNT (MAX network transcriptional repressor)
- ZNF512B (zinc finger protein 512B)
- FOXF1 (forkhead box F1)
- FOXC1 (forkhead box C1)
- NR3C1 (nuclear receptor subfamily 3 group C member 1)
- NR1H4 (nuclear receptor subfamily 1 group H member 4)

Genes annotated directly: enables, IBA (113):
- TCF24 (transcription factor 24)
- LOC110261296 (zinc finger protein 28-like)
- ZNF436 (zinc finger protein 436)
- LHX9 (LIM homeobox 9)
- LOC100521431 (uncharacterized LOC100521431)
- ZNF227 (zinc finger protein 227)
- OSR2 (odd-skipped related transciption factor 2)
- ZNF177
- RBL2 (RB transcriptional corepressor like 2)
- MSC (musculin)
- TCF15 (transcription factor 15)
- ZNF169 (zinc finger protein 169)
- ZNF383 (zinc finger protein 383)
- ZBTB10 (zinc finger and BTB domain containing 10)
- CDX2 (caudal type homeobox 2)
- BARHL1 (BarH like homeobox 1)
- DRGX (dorsal root ganglia homeobox)
- LMX1B (LIM homeobox transcription factor 1 beta)
- LOC100521069 (uncharacterized LOC100521069)
- NFXL1 (nuclear transcription factor, X-box binding like 1)
- CDC5L (cell division cycle 5 like)
- ZNF10 (zinc finger protein 10)
- PTF1A (pancreas associated transcription factor 1a)
- ZBTB16 (zinc finger and BTB domain containing 16)
- ZNF550 (zinc finger protein 550)
- ZNF777 (zinc finger protein 777)
- ALX3 (ALX homeobox 3)
- TWIST1 (twist family bHLH transcription factor 1)
- SIM1 (SIM bHLH transcription factor 1)
- ISX (intestine specific homeobox)
- LOC100514656 (uncharacterized LOC100514656)
- SCX (scleraxis bHLH transcription factor)
- XBP1 (X-box binding protein 1)
- LOC110261312 (uncharacterized LOC110261312)
- TFAP2B (transcription factor AP-2 beta)
- ZNF599 (zinc finger protein 599)
- CDX4 (caudal type homeobox 4)
- ZNF404 (zinc finger protein 404)
- ZNF133 (zinc finger protein 133)
- TRPS1 (transcriptional repressor GATA binding 1)
- A0A5G2R000
- ZNF70 (zinc finger protein 70)
- ZNF582 (zinc finger protein 582)
- ZNF660 (zinc finger protein 660)
- NPAS3 (neuronal PAS domain protein 3)
- OSR1 (odd-skipped related transcription factor 1)
- ZNF268 (zinc finger protein 268)
- RBL1 (RB transcriptional corepressor like 1)
- ZFP37 (ZFP37 zinc finger protein)
- ZNF384 (zinc finger protein 384)
- ATF4 (activating transcription factor 4)
- ZNF773
- ZNF710 (zinc finger protein 710)
- ARX (aristaless related homeobox)
- LOC100627222 (zinc finger protein 705F)
- ZNF619 (zinc finger protein 619)
- HIF3A (hypoxia inducible factor 3 subunit alpha)
- F1S2L9
- A0A4X1T9G5
- LHX3 (LIM homeobox 3)
- BBX (BBX high mobility group box domain containing)
- ZNF432 (zinc finger protein 432)
- A0A5G2QM61
- ZNF554 (zinc finger protein 554)
- TCF21 (transcription factor 21)
- HOXB8 (homeobox B8)
- SIM2 (SIM bHLH transcription factor 2)
- HOXC8 (homeobox C8)
- BARHL2 (BarH like homeobox 2)
- ZNF768 (zinc finger protein 768)
- ZNF891 (zinc finger protein 891)
- CIC (capicua transcriptional repressor)
- LHX8 (LIM homeobox 8)
- ZNF180 (zinc finger protein 180)
- LHX5 (LIM homeobox 5)
- BHLHA9 (basic helix-loop-helix family member a9)
- TCF23 (transcription factor 23)
- ZNF614 (zinc finger protein 614)
- BARX1 (BARX homeobox 1)
- ZNF74 (zinc finger protein 74)
- LHX4 (LIM homeobox 4)
- A0A287ABY1
- VENTX (VENT homeobox)
- MSX2 (msh homeobox 2)
- ZNF248 (zinc finger protein 248)
- TFAP2E (transcription factor AP-2 epsilon)
- LOC106508100 (zinc finger protein 490)
- ZNF134 (zinc finger protein 134)
- ZNF566 (zinc finger protein 566)
- NPAS1 (neuronal PAS domain protein 1)
- CDX1 (caudal type homeobox 1)
- LOC102167351 (uncharacterized LOC102167351)
- HAND1 (heart and neural crest derivatives expressed 1)
- LOC110259370 (uncharacterized LOC110259370)
- LOC100152623 (zinc finger protein 37A)
- CUX1 (cut like homeobox 1)
- ZNF329 (zinc finger protein 329)
- ZNF558 (zinc finger protein 558)
- LOC110261306 (uncharacterized LOC110261306)
- ZBTB46 (zinc finger and BTB domain containing 46)
- LOC100737912 (uncharacterized LOC100737912)
- STOX2 (storkhead box 2)
- HOXD8 (homeobox D8)
- PEG3 (paternally expressed 3)
- HMX2 (H6 family homeobox 2)
- ZNF461 (zinc finger protein 461)
- LOC100517751 (uncharacterized LOC100517751)
- ZNF684 (zinc finger protein 684)
- ZNF35 (zinc finger protein 35)
- RB1 (RB transcriptional corepressor 1)
- ZFP69B (ZFP69 zinc finger protein B)
- ZNF672 (zinc finger protein 672)
- GBX1 (gastrulation brain homeobox 1)

Genes annotated directly: enables, IEA; IBA (4):
- PURG (purine rich element binding protein G)
- PURA (purine rich element binding protein A)
- TWIST2 (twist family bHLH transcription factor 2)
- PURB (purine rich element binding protein B)

Genes annotated directly: enables, IBA; IEA (32):
AEBP1, AIRE, ALX1, ALX4, ASCL2, ASCL4, ASCL5, ATF5, BARX2, CASZ1, CREBRF, CUX2, DMBX1, FERD3L, FOXM1, GBX2, HAND2, HIF1A, HMX1, HMX3, LMX1A, MSX1, NFX1, NPAS4, PHOX2A,
PHOX2B, PRDM14, STOX1, TFAP2C, TFAP2D, USF3, ZBED2

Genes annotated directly: contributes to, IEA (5):
E2F2, E2F3, E2F6, HOXB9, MXD3
